Organism: Homo sapiens
Source: Harmonizome dataset GO Biological Process Annotations
Set type: biological process
Association: gene-biological process associations from curated gene annotations
Measurement: association by literature curation

Genes (11):
APTX HMGB1 HMGB2 LIG1 LIG3 LIG4 MGMT PAXX TOP2A XRCC4 XRCC6

Gene list: dna ligation
The re-formation of a broken phosphodiester bond in the DNA backbone, carried out by DNA ligase. (Gene Ontology, GO_0006266)
Link: http://amigo.geneontology.org/amigo/term/GO:0006266
